Organism: Mus musculus
Source: singleCellBase
Tissue: Retina

Markers, PMID 31128945 (2):
- Sfrp2 (secreted frizzled-related protein 2)
- Fgf15 (fibroblast growth factor 15)

Markers, PMID 31128945 (2):
- Fgf15 (fibroblast growth factor 15)
- Sfrp2 (secreted frizzled-related protein 2)

Cell type: Early rpcs, Retina
Papers: Single-Cell RNA-Seq Analysis of Retinal Development Identififies NFI Factors as Regulating Mitotic Exit and Late-Born Cell Specifification
